TG(22:6(4Z,7Z,10Z,13Z,16Z,19Z)/18:3(9Z,12Z,15Z)/o-18:0)
Homo sapiens, Harmonizome dataset HMDB Metabolites of Enzymes

Link: http://www.hmdb.ca/metabolites/HMDB55940
Set type: metabolite
Association: protein-metabolite associations by manual literature curation
Measurement: association by literature curation

Genes (34):
CETP P4HB APOA1 CPT1B CEL APOE APOB LPL CD36 MOGAT2 LIPG PNPLA4 DGAT1 PNLIP MOGAT1 CPT2 MTTP LIPF CES1 MGLL PNLIPRP2 LIPC DGAT2 LIPE APOA4
SLC27A1 PNLIPRP1 APOA5 PLB1 MOGAT3 APOC3 LIPA PNPLA3 CPT1A
